microRNA set: positive regulation of insulin-like growth factor receptor signaling pathway (GO:0043568)
Species: Homo sapiens
Database: miEAA, GO Annotations indirect mature

microRNAs (171):
hsa-let-7a-5p, hsa-let-7e-5p, hsa-let-7i-5p, hsa-miR-1-3p, hsa-miR-105-5p, hsa-miR-10a-3p, hsa-miR-122-5p, hsa-miR-1260b, hsa-miR-1273h-5p, hsa-miR-1277-5p, hsa-miR-128-3p, hsa-miR-129-5p, hsa-miR-1305, hsa-miR-130b-3p, hsa-miR-130b-5p, hsa-miR-132-3p, hsa-miR-133a-3p, hsa-miR-139-5p, hsa-miR-142-5p, hsa-miR-148a-3p, hsa-miR-148b-3p, hsa-miR-149-3p, hsa-miR-152-3p, hsa-miR-16-5p, hsa-miR-186-5p,
hsa-miR-18b-5p, hsa-miR-190a-3p, hsa-miR-190a-5p, hsa-miR-190b-5p, hsa-miR-199a-3p, hsa-miR-200b-3p, hsa-miR-21-5p, hsa-miR-210-3p, hsa-miR-211-3p, hsa-miR-2113, hsa-miR-214-5p, hsa-miR-218-5p, hsa-miR-22-3p, hsa-miR-223-5p, hsa-miR-24-3p, hsa-miR-26a-5p, hsa-miR-26b-5p, hsa-miR-27a-3p, hsa-miR-28-5p, hsa-miR-297, hsa-miR-299-3p, hsa-miR-29a-3p, hsa-miR-302a-5p, hsa-miR-3065-5p, hsa-miR-30b-3p,
hsa-miR-30c-1-3p, hsa-miR-30c-2-3p, hsa-miR-3122, hsa-miR-3133, hsa-miR-3140-3p, hsa-miR-3163, hsa-miR-3197, hsa-miR-335-5p, hsa-miR-33a-3p, hsa-miR-340-5p, hsa-miR-342-3p, hsa-miR-34a-5p, hsa-miR-3616-5p, hsa-miR-3680-3p, hsa-miR-3689a-3p, hsa-miR-3689b-3p, hsa-miR-3689c, hsa-miR-3689d, hsa-miR-377-3p, hsa-miR-377-5p, hsa-miR-3913-5p, hsa-miR-3924, hsa-miR-3929, hsa-miR-421, hsa-miR-4273,
hsa-miR-4284, hsa-miR-4307, hsa-miR-4478, hsa-miR-450a-1-3p, hsa-miR-450b-5p, hsa-miR-4524b-3p, hsa-miR-455-3p, hsa-miR-4649-3p, hsa-miR-4662a-3p, hsa-miR-4711-3p, hsa-miR-4716-3p, hsa-miR-4723-5p, hsa-miR-4728-5p, hsa-miR-4729, hsa-miR-4753-3p, hsa-miR-4762-5p, hsa-miR-4768-5p, hsa-miR-4779, hsa-miR-4795-5p, hsa-miR-483-3p, hsa-miR-485-5p, hsa-miR-5011-5p, hsa-miR-505-3p, hsa-miR-507, hsa-miR-518a-5p,
hsa-miR-527, hsa-miR-539-5p, hsa-miR-545-3p, hsa-miR-548aw, hsa-miR-548e-5p, hsa-miR-551b-5p, hsa-miR-557, hsa-miR-5590-3p, hsa-miR-567, hsa-miR-568, hsa-miR-5696, hsa-miR-5698, hsa-miR-573, hsa-miR-574-5p, hsa-miR-576-5p, hsa-miR-579-3p, hsa-miR-603, hsa-miR-6074, hsa-miR-6083, hsa-miR-6086, hsa-miR-6134, hsa-miR-636, hsa-miR-6499-3p, hsa-miR-6513-5p, hsa-miR-6514-3p,
hsa-miR-6515-3p, hsa-miR-6516-5p, hsa-miR-664a-3p, hsa-miR-664b-3p, hsa-miR-665, hsa-miR-6739-3p, hsa-miR-6765-5p, hsa-miR-6771-3p, hsa-miR-6779-5p, hsa-miR-6780a-5p, hsa-miR-6785-5p, hsa-miR-6788-5p, hsa-miR-6793-3p, hsa-miR-6794-5p, hsa-miR-6799-5p, hsa-miR-6809-3p, hsa-miR-6811-3p, hsa-miR-6817-3p, hsa-miR-6825-5p, hsa-miR-6833-3p, hsa-miR-6840-3p, hsa-miR-6844, hsa-miR-6847-3p, hsa-miR-6851-5p, hsa-miR-6867-5p,
hsa-miR-6870-5p, hsa-miR-6873-3p, hsa-miR-6880-5p, hsa-miR-6883-5p, hsa-miR-6884-5p, hsa-miR-7106-5p, hsa-miR-7110-3p, hsa-miR-7111-5p, hsa-miR-7156-5p, hsa-miR-7159-5p, hsa-miR-7160-5p, hsa-miR-760, hsa-miR-7847-3p, hsa-miR-7853-5p, hsa-miR-7977, hsa-miR-8064, hsa-miR-8485, hsa-miR-887-5p, hsa-miR-9-5p, hsa-miR-935, hsa-miR-98-5p
